Organism: Homo sapiens
Source: Enrichr
Each entry lists genes taking part in a curated pathway.

ETHE1, SLC25A10, SQOR, SUOX, TST, TSTD1 (Sulfide Oxidation To Sulfate)
ALOX12, ALOX12B, ALOX15, ALOXE3, GPX1, GPX2, GPX4 (Synthesis Of 12-Eicosatetraenoic Acid Derivatives)
ALOX15, ALOX15B, GPX1, GPX2, GPX4, PTGS2 (Synthesis Of 15-Eicosatetraenoic Acid Derivatives)
DHDDS, DOLK, DOLPP1, MVD, NUS1, SRD5A3 (Synthesis Of Dolichyl-phosphate)
AACS, ACAT1, ACSS3, BDH1, BDH2, HMGCL, HMGCLL1, HMGCS2 (Synthesis Of Ketone Bodies)
CDS2, DUSP23, PGS1, PLD1, PLD2, PLD3, PLD4, PLD6 (Synthesis Of PG)
CDIPT, CDS1, PITPNM1, PITPNM2, PITPNM3 (Synthesis Of PI)
MTMR2, PI4K2B, PI4KA, SACM1L, SBF1 (Synthesis Of PIPs At The ER Membrane)
AMDHD2, GFPT1, GFPT2, GNPNAT1, NAGK, PGM3, RENBP, UAP1 (Synthesis Of UDP-N-acetyl-glucosamine)
CYP1A1, CYP1A2, CYP1B1, CYP2C19, CYP2C8, CYP2C9, CYP2J2, EPHX2 (Synthesis Of Epoxy (EET) And Dihydroxyeicosatrienoic Acids (DHET))
DNAJC24, DPH1, DPH2, DPH3, DPH5, DPH6, DPH7, EEF2 (Synthesis Of diphthamide-EEF2)
LCMT2, TYW2, TRMT5, TYW1, TYW3, TYW5 (Synthesis Of Wybutosine At G37 Of tRNA(Phe))
CDKN1A, KDM5B, MYC, TFAP2A, TFAP2C (TFAP2 (AP-2) Family Regulates Transcription Of Cell Cycle Factors)
HSPD1, MYBL2, NOP2, NPM1, TFAP2A (TFAP2A Acts As A Transcriptional Repressor During Retinoic Acid Induced Cell Differentiation)
SMAD2, SMAD3, TGFB1, TGFBR1, TGFBR2, ZFYVE9 (TGFBR1 KD Mutants In Cancer)
ARRB1, ARRB2, GIPC1, TGFB1, TGFB2, TGFBR1, TGFBR2, TGFBR3 (TGFBR3 Regulates TGF-beta Signaling)
CASP8, FADD, RIPK1, RIPK3, TICAM1, TLR3 (TLR3-mediated TICAM1-dependent Programmed Cell Death)
NSMAF, RACK1, SMPD2, SMPD3, TNF, TNFRSF1A (TNFR1-mediated Ceramide Production)
CASP10, CASP8, CFLAR, FADD, TNFRSF10A, TNFRSF10B, TNFRSF10D, TNFSF10 (TRAIL Signaling)
ACAA1, ACOX1, AGPS, HSD17B4, PHYH, SCP2, TYSND1 (TYSND1 Cleaves Peroxisomal Proteins)
CASP10, CASP8, FADD, FAS, FASLG (FasL CD95L Signaling)
C5, C6, C7, C8A, C8B, C8G, C9, CLU (Terminal Pathway Of Complement)
CASP1, NLRC4, FLIC, FLJB, PRGJ (The IPAF Inflammasome)
SLC25A14, SLC25A27, UCP1, UCP2, UCP3 (The Fatty Acid Cycling Model)
AWAT2, DHRS3, OPN1LW, OPN1MW, OPN1SW, RBP3, RLBP1 (The Retinoid Cycle In Cones (Daylight Vision))
GCAT, RIDA, SDS, SDSL, TDH (Threonine Catabolism)
HA-33, SYT1, SYT2, VAMP2, BOTB, HA17, HA70, NTNHA (Toxicity Of Botulinum Toxin Type B (botB))
SV2A, SV2B, SV2C, VAMP1, VAMP2, BOTD (Toxicity Of Botulinum Toxin Type D (botD))
SNAP25, SV2A, SV2B, BOTE, NTNHA (Toxicity Of Botulinum Toxin Type E (botE))
SV2A, SV2B, SV2C, VAMP1, VAMP2, BOTF (Toxicity Of Botulinum Toxin Type F (botF))
ARL3, CYS1, NPHP3, RP2, UNC119B (Trafficking Of Myristoylated Proteins To The Cilium)
6, 7A, TEAD1, 9B, SARS CORONAVIRUS (Translation Of Accessory Proteins)
GJA10, GJC1, GJD2, PANX1, PANX2 (Transmission Across Electrical Synapses)
PAPSS1, PAPSS2, SLC26A1, SLC26A2, SLC35B2, SLC35B3 (Transport And Synthesis Of PAPS)
ABCC1, ABCD4, CD320, LDLRAP1, LMBRD1, LRP2, TCN1, TCN2 (Transport Of RCbl Within The Body)
APOD, LCN1, LCN12, LCN15, LCN9, SLC27A1, SLC27A4, SLC27A6 (Transport Of Fatty Acids)
FAH, GSTZ1, HGD, HPD, TAT (Tyrosine Catabolism)
PPIA, GAG, GAG-POL, S100B, REV, VIF, VPR, SGTA (Uncoating Of The HIV Virion)
HA, M, XK, PNP, NS, BLOC1S6, PBRM1, PB2 (Uncoating Of The Influenza Virion)
CD9, EEF2, HBEGF, HSP90AA1, HSP90AB1, TXNRD1 (Uptake And Function Of Diphtheria Toxin)

Collection: Reactome Pathways 2024
